Disease: esophagus small cell carcinoma
Species: Rattus norvegicus
Database: Alliance of Genome Resources disease annotations
Identifier: DOID:7134
Synonyms: oat cell carcinoma of esophagus; Oat cell carcinoma of oesophagus; oesophagus small cell carcinoma
Parent terms: is a small cell carcinoma; is a esophageal carcinoma
Evidence codes: IEP expression pattern

Associated genes (1):
- Krt14 (keratin 14): marker, IEP PMID:16140947
